Organism: Homo sapiens
Source: Gene Ontology annotations
Aspect: molecular function
Evidence codes: IDA direct assay; NAS non-traceable author statement

Genes annotated directly (1):
- CEBPA (CCAAT enhancer binding protein alpha): enables, IDA PMID:20075868

Complexes and other annotated entities (2):
- B-WICH chromatin remodelling complex: enables, NAS PMID:23555303
- DNA-directed RNA polymerase I complex: enables, IDA PMID:34887565

Further genes annotated to more specific terms (10):
UBTF, UBTFL6, UBTFL1, SMARCA4, TBP, SMARCB1, TAF1B, BAZ2A, RRN3, TAF1C

GO term: RNA polymerase I transcription regulatory region sequence-specific DNA binding
Binding to a specific sequence of DNA that is part of a regulatory region that controls the transcription of a gene or cistron by RNA polymerase I.
Identifier: GO:0001163
Parent terms: is a transcription cis-regulatory region binding
Child terms with annotated genes: RNA polymerase I core promoter sequence-specific DNA binding (10); RNA polymerase I cis-regulatory region sequence-specific DNA binding (1)
